Organism: Drosophila melanogaster
Source: Alliance of Genome Resources curated wild-type expression

Genes expressed here (36):
- Agpat3 (1-Acylglycerol-3-phosphate O-acyltransferase 3): (embryonic stage 16, RNA in situ); (embryonic stage 15, RNA in situ); 2 more
- Akh (Adipokinetic hormone): (early third instar larval stage, in situ reporter) PMID:15372035; (embryonic stage 17, in situ reporter) PMID:15372035; 25 more
- amon (amontillado): (larval stage, RNA in situ) PMID:20523747; (larval stage, in situ reporter) PMID:20523747
- AstA-R2 (Allatostatin A receptor 2): (third instar larval stage, immunohistochemistry) PMID:15626507
- CG11437 (uncharacterized protein): (embryonic stage 16, RNA in situ); (embryonic stage 15, RNA in situ); 2 more
- CG9184 (uncharacterized protein): (embryonic stage 13, RNA in situ); (embryonic stage 16, RNA in situ); 2 more
- Crz (Corazonin): (third instar larval stage, RNA in situ) PMID:15669053
- Ddc (Dopa decarboxylase): (third instar larval stage, in situ reporter) PMID:15020420; (second instar larval stage, in situ reporter) PMID:15020420
- dimm (dimmed): (larval stage, in situ reporter) PMID:18365028; (larval stage, immunohistochemistry) PMID:18365028; 12 more
- Eip75B (Ecdysone-induced protein 75B): (third instar - uncleared gut stage, immunohistochemistry) PMID:21715559
- Fas2 (Fasciclin 2): (embryonic stage 15, immunohistochemistry) PMID:11731450; (embryonic stage 17, immunohistochemistry) PMID:11731450; 1 more
- Fmo-2 (Flavin-containing monooxygenase 2): (embryonic stage 16, RNA in situ); (embryonic stage 14, RNA in situ); 2 more
- Gagr (Gag-related): (embryonic stage 13, RNA in situ); (embryonic stage 16, RNA in situ); 2 more
- gce (germ cell-expressed bHLH-PAS): (third instar - uncleared gut stage, in situ reporter) PMID:28522854; (second instar larval stage, in situ reporter) PMID:28522854; 9 more
- gl (glass): (embryonic stage 14, RNA in situ); (embryonic stage 16, RNA in situ); 2 more
- Ilp5 (Insulin-like peptide 5): (third instar larval stage, immunohistochemistry) PMID:26510564
- ImpE2 (Ecdysone-inducible gene E2): (embryonic stage 13, RNA in situ); (embryonic stage 14, RNA in situ); 2 more
- Irk1 (Inwardly rectifying potassium channel 1): (third instar larval stage, RNA in situ) PMID:15372035
- kn (knot): (embryonic stage 16, RNA in situ); (embryonic stage 15, RNA in situ); 2 more
- Lk (Leucokinin): (third instar larval stage, in situ reporter) PMID:19941006; (third instar larval stage, immunohistochemistry) PMID:19941006
- Met (Methoprene-tolerant): (late third instar larval stage, in situ reporter) PMID:28522854; (early third instar larval stage, in situ reporter) PMID:28522854; 9 more
- Myc (Myc): (embryonic stage 14, RNA in situ); (embryonic stage 16, RNA in situ); 2 more
- Nos (Nitric oxide synthase): (third instar - uncleared gut stage, immunohistochemistry) PMID:21715559
- Phm (Peptidylglycine-alpha-hydroxylating monooxygenase): (third instar larval stage, immunohistochemistry) PMID:16870731; (third instar larval stage, immunohistochemistry) PMID:12642483
- phtm (phantom): (embryonic stage 14, RNA in situ); (embryonic stage 13, RNA in situ); 2 more
- PICK1 (Protein interacting with C kinase 1): (wandering third instar larval stage, immunohistochemistry) PMID:19757495
- Proc (Proctolin): (third instar larval stage, immunohistochemistry) PMID:14750150
- Sirup (Starvation-upregulated protein): (embryonic stage 15, RNA in situ); (embryonic stage 16, RNA in situ); 2 more
- sNPF (short neuropeptide F precursor): (third instar larval stage, immunohistochemistry) PMID:19619547
- Start1 (Start1): (embryonic stage 16, RNA in situ); (embryonic stage 14, RNA in situ); 2 more
- Sur (Sulfonylurea receptor): (third instar larval stage, RNA in situ) PMID:15372035
- svr (silver): (larval stage, in situ reporter) PMID:31309630
- tim (timeless): (embryonic stage 13, RNA in situ); (embryonic stage 16, RNA in situ); 2 more
- Treh (Trehalase): (embryonic stage 14, RNA in situ); (embryonic stage 16, RNA in situ); 2 more
- trp (transient receptor potential): (third instar larval stage, in situ reporter) PMID:21931740
- tsl (torso-like): (third instar larval stage, immunohistochemistry) PMID:23094137

Structure: embryonic/larval corpus cardiacum
Region of the larval ring gland closest to the brain that forms a U-shape around the floor of the aorta (Dai and Gilbert, 1991; de Velasco et al., 2004). It is connected to the brain by the nervi corporis cardiaci, which carry axons of secretory neurons that release neuropeptides in this location (Dirksen et al., 2008). It produces Adipokinetic hormone (Lee and Park, 2004) and sequesters insulin-like peptides released by insulin secreting cells of the pars intercerebralis (Ghosh et al., 2022). These two hormones are packaged into the same secretory vesicles (Ghosh et al., 2022).
Identifier: FBbt:00001726
Synonyms: larval corpus cardiacum
Parent terms: is a corpus cardiacum; part of gnathal segment; part of larval retrocerebral complex
